# autosomal recessive limb-girdle muscular dystrophy type 2P

Organism: Mus musculus
Source: Rat Genome Database disease ontology annotations
Evidence codes: IAGP association of genotype and phenotype; ISO sequence orthology

An autosomal recessive limb-girdle muscular dystrophy that has material basis in homozygous mutation in the gene encoding alpha-dystroglycan (DAG1) on chromosome 3p21.

Genes annotated directly (1):
- Dag1 (dystroglycan 1): IAGP from MouseDO; ISO from OMIM; ISO from ClinVar PMID:10875918

Identifier: DOID:0110293
Synonyms: LGMD2P; MDDGC9; muscular dystrophy-dystroglycanopathy (limb-girdle) type C9; MUSCULAR DYSTROPHY-DYSTROGLYCANOPATHY, LIMB-GIRDLE, DAG1-RELATED; muscular dystrophy, limb-girdle, type 2P
Parent terms: is a autosomal recessive limb-girdle muscular dystrophy; is a muscular dystrophy-dystroglycanopathy; is a intellectual disability
